Phelan-McDermid syndrome
Xenopus tropicalis, Alliance of Genome Resources disease annotations

A chromosomal deletion syndrome that has material basis in a deletion, translocation, ring chromosome formation or other structural change of the terminal end of chromosome 22 in the 22q13 region or a disease-causing mutation of the SHANK3 gene and that is characterized by neonatal hypotonia, absent to severely delayed speech, global developmental delay, and minor dysmorphic facial features. Most cases of 22q13.3 deletion syndrome are not inherited with 20% of cases (autosomal dominant) inherited from a parent. The deletion occurs most often as a random event during the formation of reproductive cells (eggs or sperm) or in early fetal development.

Identifier: DOID:0080354
Synonyms: 22q13.3 deletion syndrome; 22q13 deletion syndrome; chromosome 22q13.3 deletion syndrome; monosomy 22q13; monosomy 22q13 syndrome; PHMDS
Parent terms: is a chromosomal deletion syndrome
Evidence codes: IEA electronic annotation

Associated genes (2):
- shank3 (SH3 and multiple ankyrin repeat domains 3): implicated via orthology, IEA based on SHANK3 (Hsa), Shank3 (Mmu), Shank3 (Rno)
- tcf20 (transcription factor 20 (AR1)): implicated via orthology, IEA based on Tcf20 (Mmu)
